cellular response to estradiol stimulus (GO:0071392)
Homo sapiens, miEAA, GO Annotations indirect mature

microRNAs (618):
hsa-let-7a-3p hsa-let-7a-5p hsa-let-7b-3p hsa-let-7b-5p hsa-let-7c-3p hsa-let-7c-5p hsa-let-7d-5p hsa-let-7e-5p hsa-let-7f-1-3p hsa-let-7f-2-3p hsa-let-7f-5p hsa-let-7g-5p hsa-let-7i-5p hsa-miR-1-3p hsa-miR-1-5p hsa-miR-100-5p hsa-miR-101-3p hsa-miR-101-5p hsa-miR-103a-3p hsa-miR-106a-3p hsa-miR-106b-5p hsa-miR-107 hsa-miR-10a-5p hsa-miR-10b-5p hsa-miR-1178-5p
hsa-miR-1185-1-3p hsa-miR-1185-2-3p hsa-miR-1200 hsa-miR-1207-5p hsa-miR-122-5p hsa-miR-1227-3p hsa-miR-1229-3p hsa-miR-1233-5p hsa-miR-124-5p hsa-miR-1252-3p hsa-miR-1255a hsa-miR-1255b-5p hsa-miR-1258 hsa-miR-125a-5p hsa-miR-125b-5p hsa-miR-126-5p hsa-miR-1260b hsa-miR-1262 hsa-miR-1264 hsa-miR-1265 hsa-miR-1266-3p hsa-miR-127-3p hsa-miR-1273h-5p hsa-miR-1277-5p hsa-miR-128-3p
hsa-miR-1287-5p hsa-miR-129-5p hsa-miR-1293 hsa-miR-1294 hsa-miR-1295b-3p hsa-miR-1301-3p hsa-miR-1303 hsa-miR-130a-3p hsa-miR-130b-3p hsa-miR-132-3p hsa-miR-133a-3p hsa-miR-133a-5p hsa-miR-133b hsa-miR-1343-5p hsa-miR-135a-5p hsa-miR-137-3p hsa-miR-138-2-3p hsa-miR-139-5p hsa-miR-140-3p hsa-miR-141-3p hsa-miR-142-3p hsa-miR-143-5p hsa-miR-144-3p hsa-miR-145-5p hsa-miR-146a-5p
hsa-miR-146b-3p hsa-miR-146b-5p hsa-miR-1470 hsa-miR-148b-3p hsa-miR-149-3p hsa-miR-151a-5p hsa-miR-151b hsa-miR-153-3p hsa-miR-155-5p hsa-miR-15b-5p hsa-miR-16-2-3p hsa-miR-16-5p hsa-miR-17-3p hsa-miR-17-5p hsa-miR-181a-5p hsa-miR-181b-5p hsa-miR-181c-5p hsa-miR-181d-5p hsa-miR-1827 hsa-miR-183-5p hsa-miR-18a-5p hsa-miR-18b-5p hsa-miR-190a-3p hsa-miR-191-3p hsa-miR-1910-3p
hsa-miR-1910-5p hsa-miR-192-3p hsa-miR-192-5p hsa-miR-193b-3p hsa-miR-195-3p hsa-miR-196a-5p hsa-miR-196b-5p hsa-miR-197-3p hsa-miR-19a-3p hsa-miR-19b-3p hsa-miR-200a-3p hsa-miR-200c-5p hsa-miR-203a-3p hsa-miR-203b-3p hsa-miR-205-5p hsa-miR-2053 hsa-miR-206 hsa-miR-208a-3p hsa-miR-208a-5p hsa-miR-208b-3p hsa-miR-208b-5p hsa-miR-20a-5p hsa-miR-20b-3p hsa-miR-20b-5p hsa-miR-21-5p
hsa-miR-2110 hsa-miR-214-3p hsa-miR-215-3p hsa-miR-215-5p hsa-miR-218-5p hsa-miR-219a-1-3p hsa-miR-219a-2-3p hsa-miR-219a-5p hsa-miR-219b-3p hsa-miR-22-3p hsa-miR-221-3p hsa-miR-222-3p hsa-miR-224-5p hsa-miR-2276-5p hsa-miR-2392 hsa-miR-23a-3p hsa-miR-23a-5p hsa-miR-23b-5p hsa-miR-24-3p hsa-miR-25-3p hsa-miR-2682-5p hsa-miR-26a-5p hsa-miR-26b-3p hsa-miR-26b-5p hsa-miR-27a-3p
hsa-miR-27a-5p hsa-miR-27b-3p hsa-miR-2861 hsa-miR-296-3p hsa-miR-297 hsa-miR-299-3p hsa-miR-29a-5p hsa-miR-29b-3p hsa-miR-300 hsa-miR-301a-3p hsa-miR-301b-3p hsa-miR-302a-3p hsa-miR-302a-5p hsa-miR-302b-3p hsa-miR-302c-3p hsa-miR-302d-3p hsa-miR-302e hsa-miR-302f hsa-miR-30a-5p hsa-miR-30b-3p hsa-miR-30b-5p hsa-miR-30c-1-3p hsa-miR-30c-2-3p hsa-miR-30c-5p hsa-miR-30d-5p
hsa-miR-30e-5p hsa-miR-3117-5p hsa-miR-3120-3p hsa-miR-3120-5p hsa-miR-3121-5p hsa-miR-3122 hsa-miR-3124-3p hsa-miR-3127-3p hsa-miR-3135b hsa-miR-3143 hsa-miR-3145-3p hsa-miR-3147 hsa-miR-3149 hsa-miR-3150a-3p hsa-miR-3150b-3p hsa-miR-3151-3p hsa-miR-3153 hsa-miR-3157-3p hsa-miR-3161 hsa-miR-3163 hsa-miR-3175 hsa-miR-3184-3p hsa-miR-3187-3p hsa-miR-3192-3p hsa-miR-3196
hsa-miR-32-5p hsa-miR-324-3p hsa-miR-324-5p hsa-miR-328-3p hsa-miR-329-3p hsa-miR-335-3p hsa-miR-335-5p hsa-miR-338-3p hsa-miR-339-5p hsa-miR-33a-5p hsa-miR-342-5p hsa-miR-345-5p hsa-miR-34b-5p hsa-miR-3529-5p hsa-miR-3613-5p hsa-miR-3616-3p hsa-miR-3617-5p hsa-miR-3619-5p hsa-miR-362-3p hsa-miR-3622a-5p hsa-miR-3622b-5p hsa-miR-363-3p hsa-miR-363-5p hsa-miR-3650 hsa-miR-3651
hsa-miR-3652 hsa-miR-3654 hsa-miR-3663-5p hsa-miR-3664-5p hsa-miR-3666 hsa-miR-3668 hsa-miR-367-3p hsa-miR-3680-3p hsa-miR-3689a-3p hsa-miR-3689b-3p hsa-miR-3689c hsa-miR-372-3p hsa-miR-373-3p hsa-miR-378a-5p hsa-miR-379-5p hsa-miR-381-3p hsa-miR-382-3p hsa-miR-3908 hsa-miR-3909 hsa-miR-3913-5p hsa-miR-3918 hsa-miR-3920 hsa-miR-3923 hsa-miR-3927-3p hsa-miR-3938
hsa-miR-3941 hsa-miR-3942-5p hsa-miR-3944-5p hsa-miR-3973 hsa-miR-410-3p hsa-miR-424-3p hsa-miR-425-3p hsa-miR-425-5p hsa-miR-4251 hsa-miR-4252 hsa-miR-4255 hsa-miR-4256 hsa-miR-4260 hsa-miR-4264 hsa-miR-4265 hsa-miR-4271 hsa-miR-4282 hsa-miR-4284 hsa-miR-4285 hsa-miR-4287 hsa-miR-4290 hsa-miR-4292 hsa-miR-4295 hsa-miR-4296 hsa-miR-4310
hsa-miR-4316 hsa-miR-4322 hsa-miR-4324 hsa-miR-4325 hsa-miR-4328 hsa-miR-4418 hsa-miR-4421 hsa-miR-4422 hsa-miR-4423-3p hsa-miR-4425 hsa-miR-4430 hsa-miR-4433a-3p hsa-miR-4435 hsa-miR-4436b-3p hsa-miR-4446-3p hsa-miR-4455 hsa-miR-4458 hsa-miR-4467 hsa-miR-4469 hsa-miR-4477a hsa-miR-448 hsa-miR-4480 hsa-miR-4483 hsa-miR-4492 hsa-miR-4495
hsa-miR-4498 hsa-miR-449b-3p hsa-miR-449c-5p hsa-miR-4500 hsa-miR-4505 hsa-miR-450a-1-3p hsa-miR-450a-2-3p hsa-miR-450b-5p hsa-miR-4517 hsa-miR-4520-3p hsa-miR-4522 hsa-miR-4524b-3p hsa-miR-4528 hsa-miR-4530 hsa-miR-454-3p hsa-miR-455-3p hsa-miR-4632-5p hsa-miR-4635 hsa-miR-4638-3p hsa-miR-4641 hsa-miR-4642 hsa-miR-4648 hsa-miR-4651 hsa-miR-4654 hsa-miR-4659a-3p
hsa-miR-4659b-3p hsa-miR-4660 hsa-miR-4662a-5p hsa-miR-4664-5p hsa-miR-4666a-3p hsa-miR-4667-3p hsa-miR-4667-5p hsa-miR-4668-5p hsa-miR-4671-3p hsa-miR-4672 hsa-miR-4680-5p hsa-miR-4681 hsa-miR-4685-3p hsa-miR-4689 hsa-miR-4690-3p hsa-miR-4694-5p hsa-miR-4695-3p hsa-miR-4700-5p hsa-miR-4701-3p hsa-miR-4703-5p hsa-miR-4709-3p hsa-miR-4714-5p hsa-miR-4716-3p hsa-miR-4716-5p hsa-miR-4722-5p
hsa-miR-4725-3p hsa-miR-4728-5p hsa-miR-4729 hsa-miR-4731-5p hsa-miR-4750-3p hsa-miR-4755-3p hsa-miR-4763-3p hsa-miR-4766-3p hsa-miR-4767 hsa-miR-4769-5p hsa-miR-4781-3p hsa-miR-4784 hsa-miR-4786-3p hsa-miR-4789-3p hsa-miR-4789-5p hsa-miR-4795-3p hsa-miR-4796-3p hsa-miR-4797-3p hsa-miR-4803 hsa-miR-488-5p hsa-miR-491-5p hsa-miR-495-3p hsa-miR-496 hsa-miR-499a-5p hsa-miR-499b-5p
hsa-miR-5001-5p hsa-miR-5002-5p hsa-miR-5007-5p hsa-miR-501-3p hsa-miR-5011-5p hsa-miR-502-3p hsa-miR-504-3p hsa-miR-504-5p hsa-miR-5047 hsa-miR-505-5p hsa-miR-507 hsa-miR-5088-3p hsa-miR-5089-5p hsa-miR-509-3-5p hsa-miR-509-5p hsa-miR-5093 hsa-miR-513b-3p hsa-miR-5197-5p hsa-miR-519a-3p hsa-miR-519b-3p hsa-miR-519c-3p hsa-miR-519d-3p hsa-miR-520a-3p hsa-miR-520b-3p hsa-miR-520c-3p
hsa-miR-520d-3p hsa-miR-520d-5p hsa-miR-520e-3p hsa-miR-520g-3p hsa-miR-520h hsa-miR-524-5p hsa-miR-539-5p hsa-miR-542-5p hsa-miR-543 hsa-miR-544b hsa-miR-548ac hsa-miR-548ae-3p hsa-miR-548ag hsa-miR-548ah-3p hsa-miR-548ai hsa-miR-548aj-3p hsa-miR-548am-3p hsa-miR-548aq-3p hsa-miR-548as-3p hsa-miR-548av-3p hsa-miR-548az-5p hsa-miR-548ba hsa-miR-548bb-3p hsa-miR-548c-3p hsa-miR-548d-3p
hsa-miR-548e-5p hsa-miR-548g-3p hsa-miR-548h-3p hsa-miR-548j-3p hsa-miR-548m hsa-miR-548n hsa-miR-548s hsa-miR-548t-5p hsa-miR-548u hsa-miR-548x-3p hsa-miR-548z hsa-miR-550a-3p hsa-miR-557 hsa-miR-5572 hsa-miR-5580-3p hsa-miR-5582-3p hsa-miR-5582-5p hsa-miR-5583-3p hsa-miR-5584-5p hsa-miR-5589-3p hsa-miR-5589-5p hsa-miR-562 hsa-miR-564 hsa-miR-5680 hsa-miR-5681b
hsa-miR-5685 hsa-miR-5688 hsa-miR-5689 hsa-miR-569 hsa-miR-5691 hsa-miR-5692a hsa-miR-5692b hsa-miR-5692c hsa-miR-5698 hsa-miR-5699-3p hsa-miR-570-5p hsa-miR-5700 hsa-miR-571 hsa-miR-574-3p hsa-miR-574-5p hsa-miR-5787 hsa-miR-580-3p hsa-miR-582-3p hsa-miR-587 hsa-miR-588 hsa-miR-590-3p hsa-miR-603 hsa-miR-6073 hsa-miR-6074 hsa-miR-608
hsa-miR-6124 hsa-miR-6131 hsa-miR-6132 hsa-miR-615-3p hsa-miR-6165 hsa-miR-619-3p hsa-miR-641 hsa-miR-642a-5p hsa-miR-646 hsa-miR-6499-3p hsa-miR-651-5p hsa-miR-6511a-3p hsa-miR-6511a-5p hsa-miR-6511b-3p hsa-miR-6512-3p hsa-miR-6512-5p hsa-miR-6513-5p hsa-miR-6516-5p hsa-miR-654-3p hsa-miR-656-3p hsa-miR-661 hsa-miR-6720-5p hsa-miR-6721-5p hsa-miR-6731-5p hsa-miR-6732-5p
hsa-miR-6733-5p hsa-miR-6735-5p hsa-miR-6736-3p hsa-miR-6736-5p hsa-miR-6737-5p hsa-miR-6739-5p hsa-miR-6742-3p hsa-miR-6744-5p hsa-miR-6745 hsa-miR-6747-5p hsa-miR-675-3p hsa-miR-6755-5p hsa-miR-6756-3p hsa-miR-6756-5p hsa-miR-6757-3p hsa-miR-6759-5p hsa-miR-6760-5p hsa-miR-6763-5p hsa-miR-6765-3p hsa-miR-6766-5p hsa-miR-6768-5p hsa-miR-6776-5p hsa-miR-6778-3p hsa-miR-6778-5p hsa-miR-6779-5p
hsa-miR-6780a-5p hsa-miR-6780b-5p hsa-miR-6781-5p hsa-miR-6784-3p hsa-miR-6785-5p hsa-miR-6787-3p hsa-miR-6788-5p hsa-miR-6790-3p hsa-miR-6791-5p hsa-miR-6794-5p hsa-miR-6796-5p hsa-miR-6800-3p hsa-miR-6805-3p hsa-miR-6806-5p hsa-miR-6807-5p hsa-miR-6808-3p hsa-miR-6808-5p hsa-miR-6810-5p hsa-miR-6812-5p hsa-miR-6819-5p hsa-miR-6821-3p hsa-miR-6825-5p hsa-miR-6831-5p hsa-miR-6836-5p hsa-miR-6838-3p
hsa-miR-6849-3p hsa-miR-6852-3p hsa-miR-6852-5p hsa-miR-6854-5p hsa-miR-6856-3p hsa-miR-6857-5p hsa-miR-6858-5p hsa-miR-6862-3p hsa-miR-6867-3p hsa-miR-6875-3p hsa-miR-6877-5p hsa-miR-6878-5p hsa-miR-6879-5p hsa-miR-6883-5p hsa-miR-6884-3p hsa-miR-6892-3p hsa-miR-6893-5p hsa-miR-6895-5p hsa-miR-7-1-3p hsa-miR-7-2-3p hsa-miR-7-5p hsa-miR-7113-3p hsa-miR-7152-5p hsa-miR-7153-5p hsa-miR-7155-5p
hsa-miR-7157-5p hsa-miR-7158-3p hsa-miR-7161-5p hsa-miR-744-5p hsa-miR-758-3p hsa-miR-759 hsa-miR-760 hsa-miR-761 hsa-miR-762 hsa-miR-766-3p hsa-miR-767-5p hsa-miR-7705 hsa-miR-7843-5p hsa-miR-7844-5p hsa-miR-7849-3p hsa-miR-7852-3p hsa-miR-7855-5p hsa-miR-7856-5p hsa-miR-7973 hsa-miR-7977 hsa-miR-8057 hsa-miR-8085 hsa-miR-8087 hsa-miR-8089 hsa-miR-8485
hsa-miR-874-3p hsa-miR-875-5p hsa-miR-877-3p hsa-miR-887-5p hsa-miR-889-3p hsa-miR-9-5p hsa-miR-92a-2-5p hsa-miR-92a-3p hsa-miR-92b-3p hsa-miR-93-3p hsa-miR-93-5p hsa-miR-935 hsa-miR-939-5p hsa-miR-940 hsa-miR-96-3p hsa-miR-98-3p hsa-miR-98-5p hsa-miR-99b-5p
